microRNA set: phagocytic cup
Species: Homo sapiens
Database: miEAA, miRPathDB GO Cellular component mature

microRNAs (2):
- hsa-miR-130a-3p
- hsa-miR-6834-3p
